# NIK deficiency ORPHA:447731

Organism: Homo sapiens
Source: Enrichr library Orphanet Augmented 2021
Set type: genes associated with a disease
Resource: http://www.orphadata.org/

Genes (101):
- TFEB (transcription factor EB)
- RNF166 (ring finger protein 166)
- ARHGAP27 (Rho GTPase activating protein 27)
- IL12RB1 (interleukin 12 receptor subunit beta 1)
- CCR7 (C-C motif chemokine receptor 7)
- CD37 (CD37 molecule)
- CD5 (CD5 molecule)
- LSP1 (lymphocyte specific protein 1)
- PPM1M (protein phosphatase, Mg2+/Mn2+ dependent 1M)
- NLRC5 (NLR family CARD domain containing 5)
- TMC8 (transmembrane channel like 8)
- IRF5 (interferon regulatory factor 5)
- TAP2 (transporter 2, ATP binding cassette subfamily B member)
- TEPSIN (TEPSIN adaptor related protein complex 4 accessory protein)
- ADCY7 (adenylate cyclase 7)
- RHBDF2 (rhomboid 5 homolog 2)
- CORO7 (coronin 7)
- NFKBID (NFKB inhibitor delta)
- FLT3LG (fms related receptor tyrosine kinase 3 ligand)
- BCL3 (BCL3 transcription coactivator)
- TYMP (thymidine phosphorylase)
- LY9 (lymphocyte antigen 9)
- P2RY8 (P2Y receptor family member 8)
- ADGRE5 (adhesion G protein-coupled receptor E5)
- CYTH1 (cytohesin 1)
- CASP8 (caspase 8)
- TAP1 (transporter 1, ATP binding cassette subfamily B member)
- SAP25 (Sin3A associated protein 25)
- PIK3CD (phosphatidylinositol-4,5-bisphosphate 3-kinase catalytic subunit delta)
- AKNA (AT-hook transcription factor)
- LTB (lymphotoxin beta)
- JUNB (JunB proto-oncogene, AP-1 transcription factor subunit)
- SIPA1 (signal-induced proliferation-associated 1)
- TRAF1 (TNF receptor associated factor 1)
- PDCD1 (programmed cell death 1)
- CD79A (CD79a molecule)
- NLRP6 (NLR family pyrin domain containing 6)
- ITGB7 (integrin subunit beta 7)
- RELA (RELA proto-oncogene, NF-kB subunit)
- FCMR (Fc mu receptor)
- FMNL1 (formin like 1)
- ZC3H12A (zinc finger CCCH-type containing 12A)
- TCIRG1 (T cell immune regulator 1, ATPase H+ transporting V0 subunit a3)
- PARP10 (poly(ADP-ribose) polymerase family member 10)
- TBC1D10C (TBC1 domain family member 10C)
- EHBP1L1 (EH domain binding protein 1 like 1)
- ARRDC2 (arrestin domain containing 2)
- TAPBP (TAP binding protein)
- BLK (BLK proto-oncogene, Src family tyrosine kinase)
- ZC3H12D (zinc finger CCCH-type containing 12D)
- STK10 (serine/threonine kinase 10)
- RELB (RELB proto-oncogene, NF-kB subunit)
- LRCH4 (leucine rich repeats and calponin homology domain containing 4)
- LTA (lymphotoxin alpha)
- POLM (DNA polymerase mu)
- ATG16L2 (autophagy related 16 like 2)
- ARHGAP30 (Rho GTPase activating protein 30)
- PSMB9 (proteasome 20S subunit beta 9)
- ZNF276 (zinc finger protein 276)
- CCDC88B (coiled-coil and HOOK domain protein 88B)
- ARHGAP45 (Rho GTPase activating protein 45)
- GMIP (GEM interacting protein)
- MAP4K1 (mitogen-activated protein kinase kinase kinase kinase 1)
- BIRC3 (baculoviral IAP repeat containing 3)
- SIRT7 (sirtuin 7)
- IRF1 (interferon regulatory factor 1)
- UNC13D (unc-13 homolog D)
- TICAM1 (TIR domain containing adaptor molecule 1)
- SBNO2 (strawberry notch homolog 2)
- TYK2 (tyrosine kinase 2)
- S1PR4 (sphingosine-1-phosphate receptor 4)
- PRKD2 (protein kinase D2)
- CXCR3 (C-X-C motif chemokine receptor 3)
- RUNX3 (RUNX family transcription factor 3)
- TTC7A (tetratricopeptide repeat domain 7A)
- CYBC1 (cytochrome b-245 chaperone 1)
- NFKB2 (nuclear factor kappa B subunit 2)
- ZNF335 (zinc finger protein 335)
- IGFLR1 (IGF like family receptor 1)
- TBX21 (T-box transcription factor 21)
- SP140 (SP140 nuclear body protein)
- WAS (WASP actin nucleation promoting factor)
- IL4R (interleukin 4 receptor)
- IL2RB (interleukin 2 receptor subunit beta)
- IRF3 (interferon regulatory factor 3)
- IKBKB (inhibitor of nuclear factor kappa B kinase subunit beta)
- ARID5A (AT-rich interaction domain 5A)
- RELT (RELT TNF receptor)
- MAP3K14 (mitogen-activated protein kinase kinase kinase 14)
- MOB3A (MOB kinase activator 3A)
- TNIP1 (TNFAIP3 interacting protein 1)
- ADAM8 (ADAM metallopeptidase domain 8)
- PLEKHM1 (pleckstrin homology and RUN domain containing M1)
- ARHGEF1 (Rho guanine nucleotide exchange factor 1)
- HCG4P11 (HLA complex group 4 pseudogene 11)
- ELL (elongation factor for RNA polymerase II)
- CYTH4 (cytohesin 4)
- CRTC2 (CREB regulated transcription coactivator 2)
- SEPTIN1 (septin 1)
- GPR132 (G protein-coupled receptor 132)
- ACAP1 (ArfGAP with coiled-coil, ankyrin repeat and PH domains 1)
